HDAC1 (histone deacetylase 1) (part 5 of 8)
Homo sapiens, GTRD 20.06

Method: at least one ChIP-seq meta-cluster of the factor in the promoter, -1000 to +100 bp from the transcription start site

Bound genes, continued:
GCSH, GDAP1, GDAP1L1, GDAP2, GDE1, GDF11, GDF15, GDF2, GDF5, GDF6, GDF9, GDI1, GDI2, GDNF, GDPD1, GDPD3, GDPD5, GDPGP1, GEM, GEMIN2, GEMIN6, GEMIN7, GEMIN8, GEN1, GET1,
GET3, GET4, GFAP, GFER, GFI1, GFI1B, GFM1, GFM2, GFOD1, GFOD2, GFOD3P, GFPT1, GFPT2, GFRA1, GFRA2, GFRA3, GFUS, GFY, GGA1, GGA2, GGA3, GGACT, GGCT, GGCTP1, GGCX,
GGH, GGN, GGNBP2, GGPS1, GGT1, GGT5, GGT7, GGTA1, GH1, GHDC, GHET1, GHITM, GHR, GHRH, GHRHR, GHRL, GHRLOS, GID4, GID8, GIGYF2, GIHCG, GIMAP2, GIN1, GINM1, GINS1,
GINS2, GINS3, GINS4, GIPC1, GIPC2, GIPC3, GIPR, GIRGL, GIT1, GIT2, GJA1, GJB3, GJC1, GJC3, GJD4, GK, GK2, GK5, GKAP1, GLA, GLB1, GLB1L, GLB1L3, GLCCI1, GLCE,
GLDC, GLE1, GLG1, GLI1, GLI2, GLI3, GLI4, GLIPR1, GLIPR1L1, GLIPR1L2, GLIPR2, GLIS1, GLIS2, GLIS3, GLMN, GLMP, GLO1, GLOD4, GLOD5, GLRA1, GLRA3, GLRB, GLRX, GLRX2, GLRX3,
GLRX5, GLS, GLT8D1, GLT8D2, GLTC1, GLTP, GLUD1, GLUD1P2, GLUD1P3, GLUD2, GLUL, GLULP1, GLYATL1-AS1, GLYCTK, GLYR1, GM2A, GMCL1, GMDS, GMDS-DT, GMEB1, GMEB2, GMFB, GMFG, GMIP, GMNC,
GMNN, GMPPA, GMPPB, GMPR, GMPR2, GMPS, GNA11, GNA12, GNA13, GNA14-AS1, GNA15-DT, GNAI1, GNAI2, GNAI3, GNAL, GNAQ, GNAS, GNAS-AS1, GNAT1, GNAT2, GNAZ, GNB1, GNB1-DT, GNB1L, GNB2,
GNB3, GNB4, GNB5, GNE, GNG12, GNG12-AS1, GNG2, GNG3, GNG5, GNG8, GNGT2, GNL1, GNL2, GNL3, GNL3L, GNLY, GNMT, GNPAT, GNPDA1, GNPDA2, GNPNAT1, GNPTAB, GNPTG, GNRH2, GNRHR2,
GNS, GOLGA1, GOLGA2, GOLGA2P5, GOLGA3, GOLGA4, GOLGA4-AS1, GOLGA5, GOLGA7, GOLGA7B, GOLGA7B-DT, GOLGA8A, GOLGA8B, GOLGB1, GOLIM4, GOLM1, GOLM2, GOLPH3, GOLPH3L, GOLT1A, GOLT1B, GON4L, GON7, GOPC, GORAB,
GORAB-AS1, GORASP1, GORASP2, GOSR1, GOSR2, GOT1, GOT1-DT, GOT2, GOT2P1, GOT2P7, GP1BB, GP6, GPA33, GPAA1, GPALPP1, GPAM, GPANK1, GPAT3, GPAT4, GPATCH11, GPATCH2, GPATCH2L, GPATCH3, GPATCH4, GPATCH8,
GPBAR1, GPBP1, GPBP1L1, GPC1, GPC1-AS1, GPC2, GPC3, GPC4, GPC5, GPC6, GPCPD1, GPD1, GPD1L, GPD2, GPER1, GPHA2, GPHN, GPHRA, GPHRB, GPI, GPKOW, GPLD1, GPM6A, GPM6B, GPN1,
GPN2, GPN3, GPNMB, GPR101, GPR107, GPR108, GPR137, GPR137B, GPR137C, GPR143, GPR146, GPR153, GPR155, GPR156, GPR157, GPR158, GPR160, GPR161, GPR162, GPR17, GPR176, GPR176-DT, GPR18, GPR180, GPR183,
GPR19, GPR199P, GPR21, GPR27, GPR3, GPR35, GPR37, GPR37L1, GPR39, GPR55, GPR6, GPR63, GPR78, GPR85, GPRASP3, GPRC5A, GPRC5B, GPRC5C, GPRC5D, GPRC5D-AS1, GPRIN1, GPRIN2, GPRIN3, GPS1, GPS2,
GPSM1, GPSM2, GPSM3, GPT, GPT2, GPX1, GPX3, GPX4, GPX5, GPX7, GPX8, GRAMD1A, GRAMD1B, GRAMD1C, GRAMD2B, GRAMD4, GRAP2, GRASLND, GRB10, GRB14, GRB2, GRB7, GREB1, GREB1L, GREB1L-DT,
GREM1, GREM2, GREP1, GRHL1, GRHL2, GRHL2-DT, GRHL3, GRHPR, GRIA2, GRID1, GRID2, GRID2IP, GRIFIN, GRIK1-AS3, GRIK4, GRIK5, GRIN1, GRIN2A, GRIN2B, GRIN2C, GRIN3B, GRINA, GRIP1, GRIP2, GRIPAP1,
GRK1, GRK2, GRK3, GRK3-AS1, GRK4, GRK5, GRK5-AS1, GRK6, GRM1, GRM2, GRM4, GRM7, GRM8, GRN, GRP, GRPEL1, GRPEL2, GRPR, GRSF1, GRTP1, GRWD1, GS1-24F4.2, GSAP, GSDMA, GSDMB,
GSDMD, GSDME, GSE1, GSEC, GSG1, GSG1L, GSK3A, GSK3B, GSK3B-DT, GSKIP, GSN, GSPT1, GSPT2, GSR, GSTA4, GSTCD, GSTK1, GSTM3, GSTM4, GSTO1, GSTO2, GSTP1, GSTZ1, GSX1, GTF2A1,
GTF2A1-AS1, GTF2A2, GTF2B, GTF2E1, GTF2E2, GTF2F1, GTF2F2, GTF2F2P2, GTF2H1, GTF2H2C, GTF2H3, GTF2H4, GTF2H5, GTF2I, GTF2I-AS1, GTF2IP1, GTF2IP12, GTF2IP4, GTF2IRD1, GTF2IRD1P1, GTF2IRD2B, GTF3A, GTF3C1, GTF3C2, GTF3C2-AS2,
GTF3C3, GTF3C4, GTF3C5, GTF3C6, GTPBP1, GTPBP2, GTPBP3, GTPBP4, GTPBP6, GTPBP8, GTSE1, GTSE1-DT, GTSF1, GUCA2A, GUCA2B, GUCD1, GUCY1A1, GUCY1A2, GUCY2D, GUF1, GUK1, GULP1, GUSB, GUSBP1, GUSBP11,
GUSBP2, GUSBP5, GVINP1, GVINP2, GVQW3, GXYLT1, GXYLT2, GYG1, GYG2, GYPA, GYPB, GYPC, GYPE, GYS1, GZF1, GZMA, GZMM, H1-10, H1-2, H1-3, H1-4, H1-5, H1-9P, H2AC10P, H2AC11,
H2AC12, H2AC13, H2AC14, H2AC15, H2AC16, H2AC17, H2AC20, H2AC21, H2AC25, H2AC4, H2AC6, H2AC7, H2AC8, H2AJ, H2AX, H2AZ1, H2AZ2, H2AZ2-DT, H2BC11, H2BC12, H2BC13, H2BC14, H2BC15, H2BC16P, H2BC17,
H2BC18, H2BC20P, H2BC21, H2BC26, H2BC27P, H2BC4, H2BC5, H2BC6, H2BC7, H2BC8, H2BC9, H3-3A, H3-3B, H3C1, H3C10, H3C12, H3C13, H3C4, H3C6, H3C7, H3C9P, H3P17, H3P29, H3P3, H3P42,
H4C1, H4C11, H4C12, H4C16, H4C2, H4C3, H4C4, H4C5, H4C6, H4C8, H6PD, HAAO, HABP2, HABP4, HACD1, HACD2, HACD3, HACE1, HACL1, HACL2, HADH, HADHA, HADHB, HAGH, HAGHL,
HAGLR, HAMP, HAND2, HAND2-AS1, HAP1, HAPLN2, HAPSTR1, HAPSTR2, HAR1B, HARBI1, HARS1, HARS2, HAS2, HAS2-AS1, HAS3, HASPIN, HAT1, HAUS1, HAUS2, HAUS3, HAUS4, HAUS5, HAUS5-DT, HAUS6, HAUS7,
HAUS8, HAVCR2, HAX1, HBA1, HBD, HBE1, HBEGF, HBG1, HBG2, HBM, HBP1, HBQ1, HBS1L, HBZ, HCAR1, HCCAT5, HCCS, HCCS-DT, HCFC1, HCFC1-AS1, HCFC1R1, HCFC2, HCG15, HCG18, HCG20,
HCG25, HCG27, HCG9, HCLS1, HCN1, HCN2, HCN3, HCP5, HCRTR1, HDAC1, HDAC10, HDAC11, HDAC11-AS1, HDAC2, HDAC3, HDAC4, HDAC4-AS1, HDAC5, HDAC6, HDAC7, HDAC8, HDAC9, HDDC2, HDDC3, HDGF,
HDGFL2, HDGFL3, HDHD2, HDHD3, HDHD5, HDHD5-AS1, HDIP1, HDLBP, HDX, HEATR1, HEATR3, HEATR4, HEATR5A, HEATR5A-DT, HEATR5B, HEATR6, HEBP1, HEBP2, HECA, HECTD1, HECTD2, HECTD3, HECTD4, HECW1, HECW2,
HECW2-AS1, HEG1, HEIH, HELB, HELLS, HELQ, HELZ, HELZ2, HEMGN, HEMK1, HENMT1, HEPACAM2, HEPH, HERC1, HERC2P2, HERC2P9, HERC3, HERC4, HERC5, HERC6, HERPUD1, HERPUD2, HERPUD2-AS1, HES1, HES2,
HES4, HES6, HES7, HESX1, HEXA, HEXA-AS1, HEXB, HEXD, HEXIM1, HEXIM2, HEXIM2-AS2, HEY1, HEY2, HEY2-AS1, HEYL, HFE, HFM1, HGD, HGFAC, HGH1, HGS, HGSNAT, HHAT, HHATL, HHEX,
HHIP, HHIP-AS1, HIBADH, HIBCH, HIC1, HIC2, HID1, HIF1A, HIF1A-AS3, HIF1AN, HIGD1A, HIGD2A, HIGD2B, HIKESHI, HILPDA, HILPDA-AS1, HINFP, HINT1, HINT2, HINT3, HIP1, HIP1R, HIPK1, HIPK1-AS1, HIPK2,
HIPK3, HIRA, HIRIP3, HISLA, HIST1H3B, HIST1H3C, HIST2H2AA3, HIST2H2AA4, HIVEP1, HIVEP2, HIVEP3, HJURP, HJV, HK1, HK2, HK2-DT, HK3, HKDC1, HLA-DMA, HLA-DPB1, HLA-DQB1-AS1, HLA-DRA, HLA-E, HLA-F, HLA-F-AS1,
HLA-L, HLCS, HLCS-AS1, HLF, HLTF, HLTF-AS1, HLX, HLX-AS1, HM13, HM13-AS1, HM13-IT1, HMBOX1, HMBS, HMCES, HMCN1, HMG20A, HMG20B, HMGA1, HMGA2, HMGA2-AS1, HMGB1, HMGB1P13, HMGB2, HMGB3, HMGB3P22,
HMGB3P27, HMGCL, HMGCLL1, HMGCR, HMGCS1, HMGCS2, HMGN1, HMGN1P31, HMGN2, HMGN3, HMGN3-AS1, HMGN4, HMGN5, HMGXB3, HMGXB4, HMMR, HMOX1, HMOX2, HMSD, HMX3, HNF1A-AS1, HNF1B, HNF4A, HNF4A-AS1, HNF4G,
HNMT, HNRNPA0, HNRNPA1, HNRNPA1P57, HNRNPA2B1, HNRNPA3, HNRNPA3P10, HNRNPAB, HNRNPC, HNRNPCL2, HNRNPD, HNRNPDL, HNRNPF, HNRNPH1, HNRNPH2, HNRNPH3, HNRNPK, HNRNPKP2, HNRNPL, HNRNPLL, HNRNPM, HNRNPR, HNRNPU, HNRNPUL1, HNRNPUL2,
HNRNPUL2-BSCL2, HOGA1, HOMER1, HOMER2, HOMER3, HOMEZ, HOOK1, HOOK2, HOOK3, HOPX, HOTAIR, HOTAIRM1, HOXA-AS3, HOXA1, HOXA10, HOXA11-AS, HOXA13, HOXA4, HOXA5, HOXA6, HOXA7, HOXB-AS1, HOXB-AS4, HOXB13, HOXB2,
HOXB3, HOXB4, HOXB5, HOXB6, HOXB7, HOXB9, HOXC-AS1, HOXC10, HOXC13, HOXC4, HOXC5, HOXC6, HOXC9, HOXD1, HOXD11, HOXD8, HOXD9, HP1BP3, HPCA, HPCAL1, HPD, HPDL, HPF1, HPGD, HPN,
HPR, HPRT1, HPS1, HPS3, HPS4, HPS5, HPS6, HPSE, HPX, HR, HRAS, HRAT17, HRC, HRCT1, HRH1, HRH2, HRH3, HRK, HROB, HS1BP3, HS2ST1, HS3ST1, HS3ST2, HS3ST3A1, HS3ST3B1,
HS3ST4, HS3ST5, HS6ST1, HS6ST2, HS6ST3, hsa-mir-423, HSBP1, HSCB, HSD11B1, HSD11B1-AS1, HSD11B1L, HSD11B2, HSD17B1, HSD17B1-AS1, HSD17B10, HSD17B11, HSD17B12, HSD17B14, HSD17B4, HSD17B6, HSD17B7, HSD17B7P2, HSD3B7, HSD52, HSDL1,
HSDL2, HSF1, HSF2, HSF2BP, HSF4, HSFY1P1, HSH2D, HSP90AA1, HSP90AB1, HSP90B1, HSPA12A, HSPA12A-AS1, HSPA13, HSPA14, HSPA1A, HSPA1B, HSPA1L, HSPA2, HSPA4, HSPA4L, HSPA5, HSPA5-DT, HSPA6, HSPA8, HSPA9,
HSPB1, HSPB2-C11orf52, HSPB3, HSPB6, HSPB7, HSPB8, HSPB9, HSPBAP1, HSPBP1, HSPD1, HSPD1P12, HSPE1, HSPE1-MOB4, HSPG2, HSPH1, HTATIP2, HTATSF1, HTD2, HTR1A, HTR3A, HTR3E, HTR5A, HTR6, HTR7, HTR7P1,
HTRA1, HTRA2, HTT, HTT-AS, HUNK, HUS1, HUWE1, HYAL1, HYAL2, HYAL3, HYCC1, HYCC2, HYDIN, HYI, HYI-AS1, HYKK, HYLS1, HYMAI, HYOU1, HYPK, IAH1, IARS1, IBA57, IBA57-DT, IBTK,
ICA1, ICA1L, ICAM1, ICAM2, ICAM3, ICAM4, ICAM4-AS1, ICAM5, ICE1, ICE2, ICE2P2, ICMT, ICMT-DT, ID1, ID2, ID2-AS1, ID3, ID4, IDE, IDH1, IDH1-AS1, IDH2, IDH3A, IDH3B, IDH3G,
IDI1, IDI2-AS1, IDNK, IDO1, IDS, IDUA, IER2, IER3, IER3IP1, IER5, IER5L, IFFO1, IFFO2, IFI16, IFI27, IFI27L1, IFI27L2, IFI30, IFI35, IFI44L, IFI6, IFIH1, IFIT1, IFIT2, IFIT3,
IFIT5, IFITM1, IFITM2, IFITM3, IFITM5, IFNAR1, IFNAR2, IFNG, IFNG-AS1, IFNGR1, IFNGR2, IFNLR1, IFRD1, IFRD2, IFT122, IFT140, IFT172, IFT20, IFT22, IFT25, IFT27, IFT38, IFT43, IFT46, IFT52,
IFT54, IFT56, IFT57, IFT70A, IFT70B, IFT74, IFT74-AS1, IFT80, IFT81, IFT88, IFTAP, IGBP1, IGDCC3, IGDCC4, IGF1, IGF1R, IGF2, IGF2BP1, IGF2BP2, IGF2BP3, IGF2R, IGFBP1, IGFBP2, IGFBP3, IGFBP4,
IGFBP5, IGFBP6, IGFBP7, IGFBPL1, IGFL2-AS1, IGFL4, IGFLR1, IGFN1, IGHMBP2, IGHV7-27, IGHVII-22-1, IGKC, IGKV1D-43, IGKV2D-18, IGKV2D-40, IGKV3-20, IGKV6D-41, IGLJ5, IGLV1-36, IGLV1-40, IGLV1-44, IGLV1-47, IGLV1-51, IGLV11-55, IGLV2-14,
IGLV2-33, IGLV2-8, IGLV3-16, IGLV3-17, IGLV3-19, IGLV3-21, IGLV3-22, IGLV3-25, IGLV3-27, IGLV3-32, IGLV3-6, IGLV3-9, IGLV4-60, IGLV4-69, IGLV5-45, IGLV5-48, IGLV6-57, IGLV7-43, IGLV7-46, IGLV8-61, IGLV9-49, IGLVI-42, IGLVI-70, IGLVV-58, IGLVV-66,
IGLVVII-41-1, IGSF11, IGSF22, IGSF23, IGSF3, IGSF8, IGSF9, IGSF9B, IK, IKBIP, IKBKB, IKBKB-DT, IKBKE, IKBKG, IKZF1, IKZF2, IKZF3, IKZF4, IKZF5, IL10, IL10RA, IL10RB, IL11, IL11RA, IL12A,
IL12A-AS1, IL12B, IL12RB1, IL12RB2, IL13RA1, IL15, IL15RA, IL16, IL17B, IL17D, IL17RA, IL17RB, IL17RC, IL17RD, IL17RE, IL17REL, IL18BP, IL18R1, IL18RAP, IL19, IL1R1, IL1R2, IL1RAP, IL20, IL20RA,
IL20RB, IL21R, IL23A, IL23R, IL27RA, IL2RB, IL31RA, IL32, IL33R, IL34, IL36B, IL36G, IL36R, IL4, IL40, IL4I1, IL4R, IL5, IL5RA, IL6, IL6R, IL6R-AS1, IL6ST, IL6ST-DT, IL7,
IL7R, ILDR1, ILDR2, ILF2, ILF2P1, ILF3, ILF3-DT, ILK, ILKAP, ILRUN, ILRUN-AS1, IMMP1L, IMMP2L, IMMT, IMP3, IMP4, IMPA1, IMPA2, IMPACT, IMPDH1, IMPDH2, IMPG1, INA, INAFM1, INAFM2,
INAVA, INCA1, INCENP, INF2, ING1, ING2, ING2-DT, ING3, ING4, ING5, INGX, INHA, INHBA, INHBB, INHBC, INHBE, INIP, INKA1, INKA2, INKA2-AS1, INMT, INMT-MINDY4, INO80, INO80B, INO80B-WBP1,
INO80C, INO80D, INO80E, INPP1, INPP4A, INPP4B, INPP5A, INPP5B, INPP5D, INPP5E, INPP5F, INPP5J, INPP5K, INPPL1, INSIG1, INSIG1-DT, INSIG2, INSL6, INSM1, INSM2, INSR, INSRR, INSYN2A, INSYN2B, INTS1,
INTS10, INTS11, INTS12, INTS13, INTS14, INTS15, INTS2, INTS3, INTS4, INTS5, INTS6, INTS6-AS1, INTS6L, INTS6L-AS1, INTS7, INTS8, INTS9, INTU, INVS, IP6K1, IP6K2, IP6K3, IPMK, IPO11, IPO13,
IPO4, IPO5, IPO7, IPO8, IPO9-AS1, IPPK, IQANK1, IQCB1, IQCC, IQCE, IQCH, IQCH-AS1, IQCK, IQCN, IQGAP1, IQGAP2, IQGAP3, IQSEC1, IQSEC3, IQSEC3P3, IQUB, IRAG1-AS1, IRAK1, IRAK1BP1, IRAK2,
IRAK4, IREB2, IRF1, IRF2, IRF2-DT, IRF2BP1, IRF2BP2, IRF2BPL, IRF3, IRF4, IRF5, IRF6, IRF7, IRF8, IRF9, IRGQ, IRS1, IRS2, IRX1, IRX2, IRX3, IRX4, IRX4-DT, IRX5, ISCA1,
ISCA2, ISCU, ISG15, ISG20, ISG20L2, ISL1, ISL1-DT, ISL2, ISLR, ISLR2, ISM1, ISM2, ISOC1, ISOC2, IST1, ISY1, ISY1-RAB43, ISYNA1, ITCH, ITFG1, ITFG2, ITFG2-AS1, ITGA1, ITGA10, ITGA11,
ITGA2, ITGA2B, ITGA3, ITGA4, ITGA5, ITGA6, ITGA7, ITGA8, ITGA9, ITGA9-AS1, ITGAE, ITGAL, ITGAM, ITGAV, ITGAX, ITGB1, ITGB1-DT, ITGB1BP1, ITGB2, ITGB3BP, ITGB4, ITGB5, ITGB7, ITGB8, ITGB8-AS1,
ITIH4, ITIH5, ITIH6, ITK, ITLN1, ITM2A, ITM2B, ITM2C, ITPA, ITPK1, ITPKA, ITPKB, ITPKC, ITPR1, ITPR1-DT, ITPR2, ITPR3, ITPRID2, ITPRIP, ITPRIPL2, ITSN1, ITSN2, IVD, IVNS1ABP, IWS1,
IZUMO1, IZUMO4, JADE1, JADE2, JADE3, JAG1, JAG2, JAGN1, JAK1, JAK2, JAK3, JAKMIP1, JAKMIP1-DT, JAKMIP2, JAM2, JAM3, JARID2, JARID2-AS1, JAZF1, JCAD, JCHAIN, JDP2, JKAMP, JKAMPP1, JMJD1C,
JMJD1C-AS1, JMJD4, JMJD6, JMJD7, JMJD7-PLA2G4B, JMJD8, JMY, JOSD1, JOSD2, JPH1, JPH2, JPH4, JPT1, JPT2, JPX, JRK, JRKL, JSRP1, JTB, JTB-DT, JUN, JUNB, JUND, JUP, KALRN,
KANK1, KANK1-AS1, KANK2, KANK3, KANK4, KANSL1, KANSL1-AS1, KANSL1L, KANSL2, KANSL3, KANTR, KARS1, KASH5, KAT14, KAT2A, KAT2B, KAT5, KAT6A, KAT6B, KAT7, KAT8, KATNA1, KATNAL1, KATNAL2, KATNB1,
KATNBL1, KATNBL1P1, KATNIP, KAZALD1, KAZALD1-DT, KAZN, KBTBD11, KBTBD11-OT1, KBTBD2, KBTBD3, KBTBD4, KBTBD6, KBTBD6-DT, KBTBD7, KBTBD8, KC877392.1, KCMF1, KCNA2, KCNA7, KCNAB1, KCNAB2, KCNB1, KCNB2, KCNC1, KCNC2,
KCNC3, KCNC4, KCNC4-DT, KCND1, KCND3, KCND3-AS1, KCND3-IT1, KCNE4, KCNF1, KCNG1, KCNG3, KCNG4, KCNH1, KCNH2, KCNH3, KCNH4, KCNH6, KCNH7-AS1, KCNH8, KCNIP1-AS1, KCNIP2, KCNIP2-AS1, KCNIP3, KCNJ10, KCNJ11,
KCNJ13, KCNJ14, KCNJ15, KCNJ2, KCNJ2-AS1, KCNJ3, KCNJ4, KCNJ5, KCNJ5-AS1, KCNJ6, KCNK1, KCNK12, KCNK13, KCNK15, KCNK2, KCNK5, KCNK6, KCNK7, KCNK9, KCNMA1, KCNMA1-AS1, KCNMB4, KCNN1, KCNN2, KCNN3,
KCNN4, KCNQ1, KCNQ1OT1, KCNQ2, KCNQ4, KCNQ5, KCNS1, KCNS2, KCNS3, KCNT1, KCNV1, KCP, KCTD1, KCTD10, KCTD11, KCTD12, KCTD13, KCTD14, KCTD15, KCTD16, KCTD17, KCTD18, KCTD19, KCTD2, KCTD20,
KCTD21, KCTD21-AS1, KCTD3, KCTD5, KCTD6, KCTD7, KCTD8, KCTD9, KDELR1, KDELR2, KDELR3, KDF1, KDM1A, KDM1B, KDM2A, KDM2B, KDM3A, KDM3B, KDM4A, KDM4B, KDM4C, KDM4D, KDM5A, KDM5B, KDM5C,
KDM6A, KDM6B, KDM7A, KDM7A-DT, KDM8, KDR, KDSR, KDSR-DT, KEAP1, KEL, KGD4, KHDC1, KHDC1-AS1, KHDC4, KHDRBS1, KHDRBS3, KHK, KHNYN, KHSRP, KIAA0040, KIAA0232, KIAA0319, KIAA0319L, KIAA0408, KIAA0513,
KIAA0586, KIAA0753, KIAA0825, KIAA0930, KIAA1143, KIAA1191, KIAA1217, KIAA1328, KIAA1549, KIAA1586, KIAA1614, KIAA1671, KIAA1671-AS1, KIAA1958, KIAA2012, KIAA2013, KIAA2013P1, KICS2, KIDINS220, KIF11, KIF12, KIF13A, KIF13B, KIF14, KIF15,
KIF16B, KIF17, KIF18A, KIF18B, KIF19, KIF1A, KIF1B, KIF1C, KIF20A, KIF20B, KIF21A, KIF21B, KIF22, KIF23, KIF23-AS1, KIF26A, KIF26B, KIF27, KIF2A, KIF2C, KIF3A, KIF3B, KIF3C, KIF4A, KIF5A,
KIF5B, KIF5C, KIF6, KIF7, KIF9, KIFAP3, KIFBP, KIFC1, KIFC2, KIFC3, KILH, KIN, KIR2DP1, KIR3DL1, KIRREL2, KIRREL3, KIRREL3-AS3, KISS1R, KITLG, KIZ, KLC1, KLC2, KLC3, KLC4, KLF10,
KLF11, KLF13, KLF14, KLF15, KLF16, KLF2, KLF2-DT, KLF3, KLF4, KLF5, KLF6, KLF7, KLHDC1, KLHDC10, KLHDC2, KLHDC3, KLHDC4, KLHDC7B, KLHDC8A, KLHDC8B, KLHDC9, KLHL10, KLHL11, KLHL12, KLHL13,
KLHL17, KLHL18, KLHL2, KLHL20, KLHL21, KLHL22, KLHL24, KLHL25, KLHL26, KLHL27, KLHL28, KLHL3, KLHL30, KLHL32, KLHL35, KLHL36, KLHL40, KLHL41, KLHL42, KLHL5, KLHL6, KLHL6-AS1, KLHL7, KLHL8, KLHL9,
KLK10, KLK11, KLK12, KLK13, KLK2, KLK3, KLK6, KLKB1, KLKP1, KLLN, KLRG1, KLRK1, KMO, KMT2A, KMT2B, KMT2C, KMT2D, KMT2E, KMT5A, KMT5B, KMT5C, KNCN, KNDC1, KNL1, KNOP1,
KNSTRN, KNTC1, KPNA1, KPNA2, KPNA3, KPNA4, KPNA5, KPNA6, KPNB1, KPNB1-DT, KPTN, KRABD2, KRABD3, KRABD4, KRABD5, KRAS, KRCC1, KREMEN1, KREMEN2, KRI1, KRIT1, KRR1, KRT10, KRT10-AS1, KRT12,
KRT13, KRT15, KRT16P1, KRT16P3, KRT17, KRT18, KRT18P21, KRT18P46, KRT18P52, KRT18P55, KRT18P59, KRT19, KRT19P2, KRT2, KRT222, KRT23, KRT36, KRT39, KRT4, KRT42P, KRT5, KRT7, KRT7-AS, KRT73, KRT75,
KRT77, KRT78, KRT8, KRT80, KRT86, KRT8P12, KRT8P25, KRT8P36, KRT8P7, KRTAP1-3, KRTAP10-5, KRTAP12-1, KRTAP2-4, KRTAP3-1, KRTAP4-12, KRTAP4-3, KRTAP5-14P, KRTAP5-5, KRTAP5-7, KRTAP5-AS1, KRTAP6-1, KRTAP9-1, KRTAP9-9, KRTCAP2, KRTCAP3,
KRTDAP, KSR1, KSR2, KTI12, KTN1, KTN1-AS1, KU-MEL-3, KXD1, KYAT1, KYAT3, L1CAM, L2HGDH, L34079.2, L34079.3, L3HYPDH, L3MBTL1, L3MBTL2, L3MBTL3, L3MBTL4, LACC1, LACTB, LACTB2, LACTB2-AS1, LACTBL1, LAD1,
LAGE3, LAMA2, LAMA3, LAMA4, LAMA5, LAMB1, LAMB2, LAMB3, LAMB4, LAMC1, LAMC2, LAMC3, LAMP1, LAMP2, LAMP3, LAMTOR1, LAMTOR2, LAMTOR3, LAMTOR4, LAMTOR5, LAMTOR5-AS1, LANCL1, LANCL2, LAP3, LAPTM4A,
LAPTM4B, LAPTM5, LARGE1, LARGE1-AS1, LARGE2, LARP1, LARP1B, LARP4, LARP4B, LARP4B-DT, LARP6, LARP7, LARP7P1, LARS1, LARS2, LAS1L, LASP1, LAT2, LATS1, LATS2, LAYN, LBH, LBHD1, LBR, LBX2,
LBX2-AS1, LCA5, LCA5L, LCDR, LCEP1, LCIIAR, LCLAT1, LCMT1, LCMT1-AS1, LCMT2, LCN10, LCN15, LCN2, LCN6, LCN8, LCN9, LCOR, LCORL, LCP1, LCP2, LCT, LCT-AS1, LCTL, LDAF1, LDAH,
LDB1, LDB3, LDC1P, LDHA, LDHB, LDHC, LDHD, LDLR, LDLRAD2, LDLRAD3, LDLRAD4, LDLRAP1, LDOC1, LEAP2, LEF1, LEF1-AS1, LEFTY1, LEKR1, LEMD1, LEMD1-DT, LEMD2, LEMD3, LENG1, LENG8, LENG8-AS1,
LENG9, LEO1, LEPR, LEPROT, LEPROTL1, LERFS, LETM1, LETM2, LETMD1, LFNG, LGALS1, LGALS12, LGALS13, LGALS3, LGALS3BP, LGALS8, LGALS8-AS1, LGALSL, LGI1, LGI2, LGI3, LGI4, LGMN, LGR4, LGR4-AS1,
LGR5, LGR6, LHB, LHFPL2, LHFPL3, LHFPL4, LHFPL5, LHFPL6, LHPP, LHX1, LHX1-DT, LHX2, LHX3, LHX4, LHX6, LHX8, LHX9, LIAS, LIAT1, LIF-AS1, LIF-AS2, LIFR, LIFR-AS1, LIG1, LIG3,
LIG4, LILRA1, LILRA2, LILRB3, LIMA1, LIMCH1, LIMD1, LIMD2, LIME1, LIMK1, LIMK2, LIMS1, LIMS1-AS1, LIMS2, LIN28B, LIN37, LIN52, LIN54, LIN7B, LIN7C, LIN9, LINC-PINT, LINC00028, LINC00113, LINC00173,
LINC00174, LINC00200, LINC00216, LINC00222, LINC00240, LINC00261, LINC00269, LINC00327, LINC00330, LINC00339, LINC00347, LINC00355, LINC00426, LINC00445, LINC00466, LINC00467, LINC00471, LINC00472, LINC00485, LINC00491, LINC00494, LINC00500, LINC00501, LINC00506, LINC00528,
LINC00536, LINC00539, LINC00540, LINC00543, LINC00570, LINC00578, LINC00589, LINC00601, LINC00602, LINC00607, LINC00612, LINC00620, LINC00629, LINC00639, LINC00652, LINC00656, LINC00658, LINC00662, LINC00664, LINC00665, LINC00667, LINC00668, LINC00676, LINC00680, LINC00682,
LINC00685, LINC00689, LINC00837, LINC00846, LINC00847, LINC00853, LINC00857, LINC00863, LINC00869, LINC00870, LINC00877, LINC00881, LINC00886, LINC00896, LINC00898, LINC00910, LINC00917, LINC00921, LINC00926, LINC00933, LINC00937, LINC00939, LINC00945, LINC00957, LINC00958,
LINC00960, LINC00964, LINC00968, LINC00994, LINC00996, LINC01003, LINC01010, LINC01011, LINC01013, LINC01022, LINC01029, LINC01082, LINC01089, LINC01091, LINC01104, LINC01107, LINC01108, LINC01109, LINC01115, LINC01116, LINC01117, LINC01121, LINC01124, LINC01126, LINC01128,
LINC01132, LINC01134, LINC01140, LINC01143, LINC01144, LINC01145, LINC01159, LINC01162, LINC01169, LINC01176, LINC01180, LINC01194, LINC01210, LINC01215, LINC01229, LINC01234, LINC01235, LINC01249, LINC01250, LINC01252, LINC01255, LINC01258, LINC01260, LINC01264, LINC01270,
LINC01271, LINC01273, LINC01275, LINC01278, LINC01293, LINC01300, LINC01303, LINC01305, LINC01310, LINC01315, LINC01322, LINC01332, LINC01336, LINC01339, LINC01347, LINC01348, LINC01352, LINC01353, LINC01356, LINC01359, LINC01366, LINC01376, LINC01391, LINC01392, LINC01398,
LINC01399, LINC01409, LINC01410, LINC01411, LINC01419, LINC01426, LINC01431, LINC01433, LINC01436, LINC01444, LINC01446, LINC01448, LINC01465, LINC01480, LINC01482, LINC01483, LINC01484, LINC01485, LINC01494, LINC01495, LINC01497, LINC01500, LINC01503, LINC01504, LINC01506,
LINC01508, LINC01511, LINC01523, LINC01524, LINC01526, LINC01531, LINC01535, LINC01541, LINC01547, LINC01550, LINC01558, LINC01562, LINC01563, LINC01565, LINC01569, LINC01572, LINC01585, LINC01586, LINC01587, LINC01600, LINC01606, LINC01607, LINC01613, LINC01619, LINC01623,
LINC01629, LINC01634, LINC01635, LINC01637, LINC01638, LINC01664, LINC01679, LINC01686, LINC01694, LINC01697, LINC01703, LINC01718, LINC01728, LINC01730, LINC01742, LINC01750, LINC01756, LINC01762, LINC01767, LINC01770, LINC01775, LINC01778, LINC01779, LINC01791, LINC01805,
LINC01816, LINC01825, LINC01829, LINC01833, LINC01843, LINC01844, LINC01852, LINC01864, LINC01876, LINC01885, LINC01886, LINC01888, LINC01890, LINC01895, LINC01903, LINC01910, LINC01915, LINC01929, LINC01931, LINC01950, LINC01960, LINC01962, LINC01964, LINC01970, LINC01972,
LINC01987, LINC01990, LINC01992, LINC01993, LINC01998, LINC02014, LINC02015, LINC02018, LINC02022, LINC02024, LINC02026, LINC02028, LINC02029, LINC02067, LINC02070, LINC02090, LINC02093, LINC02098, LINC02105, LINC02112, LINC02126, LINC02128, LINC02139, LINC02140, LINC02166,
LINC02168, LINC02174, LINC02175, LINC02181, LINC02199, LINC02200, LINC02202, LINC02210, LINC02210-CRHR1, LINC02212, LINC02226, LINC02236, LINC02240, LINC02241, LINC02243, LINC02247, LINC02251, LINC02259, LINC02266, LINC02268, LINC02270, LINC02274, LINC02280, LINC02281, LINC02287,
LINC02288, LINC02321, LINC02324, LINC02346, LINC02352, LINC02356, LINC02361, LINC02363, LINC02366, LINC02367, LINC02371, LINC02372, LINC02391, LINC02393, LINC02403, LINC02408, LINC02412, LINC02420, LINC02432, LINC02453, LINC02454, LINC02458, LINC02473, LINC02476, LINC02482,
LINC02506, LINC02518, LINC02519, LINC02524, LINC02525, LINC02537, LINC02541, LINC02545, LINC02547, LINC02550, LINC02569, LINC02572, LINC02577, LINC02579, LINC02593, LINC02596, LINC02608, LINC02609, LINC02610, LINC02613, LINC02614, LINC02615, LINC02620, LINC02639, LINC02642,
LINC02643, LINC02652, LINC02684, LINC02688, LINC02691, LINC02693, LINC02709, LINC02716, LINC02722, LINC02723, LINC02724, LINC02725, LINC02729, LINC02730, LINC02733, LINC02734, LINC02739, LINC02747, LINC02749, LINC02756, LINC02757, LINC02762, LINC02763, LINC02764, LINC02772,
LINC02777, LINC02790, LINC02798, LINC02800, LINC02817, LINC02831, LINC02846, LINC02848, LINC02851, LINC02863, LINC02864, LINC02868, LINC02870, LINC02872, LINC02873, LINC02875, LINC02880, LINC02882, LINC02889, LINC02901, LINC02902, LINC02908, LINC02912, LINC02944, LINC02947,
LINC02953, LINC02955, LINC02963, LINC02971, LINC02980, LINC02981, LINC02983, LINC02985, LINC02987, LINC02990, LINC03002, LINC03007, LINC03008, LINC03009, LINC03011, LINC03013, LINC03014, LINC03015, LINC03016, LINC03021, LINC03023, LINC03033, LINC03048, LINC03050, LINC03051,
LINC03052, LINC03057, LINC03062, LINC03065, LINC03084, LINC03099, LINC03100, LINC03102, LINC03126, LINC03133, LINC03140, LINC03143, LINC03146, LINC03189, LINC03235, LINGO1, LINS1, LIPA, LIPC-AS1, LIPE, LIPG, LIPH, LIPT1, LIPT2, LIPT2-AS1,
LITAF, LITATS1, LIX1, LIX1L, LIX1L-AS1, LL0XNC01-250H12.3, LLGL1, LLGL2, LLPH, LLPH-DT, LMAN1, LMAN1L, LMAN2, LMAN2L, LMBR1, LMBR1L, LMBRD1, LMBRD2, LMCD1, LMF1, LMF1-AS1, LMF2, LMLN, LMNA, LMNB1,
LMNB1-DT, LMNB2, LMNTD2, LMO1, LMO2, LMO4, LMO7, LMO7-AS1, LMOD1, LMOD2, LMOD3, LMTK1, LMTK2, LMTK3, LMX1B, LMX1B-DT, LNC-LBCS, LNCARSR, LNCATV, LNCMB1, LNCOC1, LNCTAM34A, LNP1, LNPEP, LNPK,
LNX1, LNX1-AS1, LNX1-AS2, LNX2, LOC100128052, LOC100128059, LOC100128079, LOC100128093, LOC100128362, LOC100128770, LOC100128993, LOC100129344, LOC100129434, LOC100129844, LOC100130137, LOC100130357, LOC100130548, LOC100130612, LOC100130801, LOC100131041, LOC100131496, LOC100271832, LOC100287148, LOC100287808, LOC100288416,
LOC100288637, LOC100288853, LOC100289091, LOC100289230, LOC100310782, LOC100418723, LOC100418959, LOC100418965, LOC100419318, LOC100419572, LOC100419700, LOC100419704, LOC100419928, LOC100420066, LOC100420228, LOC100420385, LOC100420879, LOC100420899, LOC100421142, LOC100421257, LOC100421259, LOC100422263, LOC100422399, LOC100422418, LOC100422497,
LOC100505774, LOC100505942, LOC100506235, LOC100506474, LOC100506911, LOC100507053, LOC100507250, LOC100507562, LOC100533631, LOC100652758, LOC100996437, LOC100996660, LOC101060000, LOC101926907, LOC101927018, LOC101927143, LOC101927344, LOC101927377, LOC101927434, LOC101927468, LOC101927511, LOC101927557, LOC101927572, LOC101927608, LOC101927609,
LOC101927661, LOC101927687, LOC101927702, LOC101927793, LOC101927993, LOC101928053, LOC101928087, LOC101928188, LOC101928450, LOC101928516, LOC101928796, LOC101928844, LOC101928893, LOC101928937, LOC101928965, LOC101929227, LOC101929268, LOC101929270, LOC101929297, LOC101929408, LOC101929457, LOC101929488, LOC101929494, LOC101929536, LOC101929566,
LOC101929577, LOC101929609, LOC101929657, LOC101929698, LOC102723305, LOC102723324, LOC102723566, LOC102723701, LOC102723834, LOC102723896, LOC102723971, LOC102724023, LOC102724087, LOC102724135, LOC102724159, LOC102724849, LOC102724877, LOC105274304, LOC105369147, LOC105369167, LOC105369187, LOC105369329, LOC105369728, LOC105369885, LOC105370024,
LOC105370047, LOC105370061, LOC105370103, LOC105370169, LOC105370489, LOC105370532, LOC105370645, LOC105370777, LOC105370792, LOC105370921, LOC105370947, LOC105371062, LOC105371083, LOC105371240, LOC105371279, LOC105371430, LOC105371559, LOC105371574, LOC105371734, LOC105371773, LOC105371789, LOC105371956, LOC105372040, LOC105372143, LOC105372165,
LOC105372253, LOC105372295, LOC105372321, LOC105372424, LOC105372430, LOC105372435, LOC105372441, LOC105372480, LOC105372558, LOC105372705, LOC105372710, LOC105372725, LOC105372738, LOC105372988, LOC105373352, LOC105373411, LOC105373418, LOC105373440, LOC105373496, LOC105373888, LOC105373974, LOC105374235, LOC105374308, LOC105374524, LOC105374593,
LOC105374655, LOC105374796, LOC105374971, LOC105375070, LOC105375358, LOC105375523, LOC105375635, LOC105375671, LOC105375743, LOC105375878, LOC105376060, LOC105376588, LOC105376892, LOC105376944, LOC105377134, LOC105377155, LOC105377198, LOC105377329, LOC105377543, LOC105378333, LOC105378482, LOC105379109, LOC105379327, LOC105379342, LOC107984010,
LOC107984643, LOC107984851, LOC107984948, LOC107985020, LOC107985122, LOC107985433, LOC107985532, LOC107986277, LOC107986453, LOC107986837, LOC107987142, LOC112267977, LOC112268198, LOC112268270, LOC112268431, LOC115308161, LOC122455340, LOC122526780, LOC124900179, LOC124900192, LOC124900193, LOC124900198, LOC124900217, LOC124900228, LOC124900246,
LOC124900275, LOC124900281, LOC124900285, LOC124900293, LOC124900299, LOC124900306, LOC124900311, LOC124900316, LOC124900322, LOC124900339, LOC124900370, LOC124900372, LOC124900375, LOC124900376, LOC124900383, LOC124900399, LOC124900406, LOC124900409, LOC124900410, LOC124900411, LOC124900419, LOC124900422, LOC124900430, LOC124900433, LOC124900443,
LOC124900452, LOC124900462, LOC124900473, LOC124900476, LOC124900530, LOC124900540, LOC124900541, LOC124900542, LOC124900561, LOC124900562, LOC124900564, LOC124901165, LOC124901355, LOC124901405, LOC124901449, LOC124901525, LOC124901582, LOC124901612, LOC124901856, LOC124901990, LOC124902076, LOC124902108, LOC124902280, LOC124902453, LOC124902629,
LOC124902727, LOC124902752, LOC124902769, LOC124902847, LOC124902860, LOC124902923, LOC124903031, LOC124903037, LOC124903094, LOC124903372, LOC124903523, LOC124903567, LOC124903629, LOC124903667, LOC124903670, LOC124903852, LOC124903883, LOC124903931, LOC124903956, LOC124904039, LOC124904048, LOC124904072, LOC124904116, LOC124904137, LOC124904154,
LOC124904411, LOC124904478, LOC124904522, LOC124904535, LOC124904544, LOC124904613, LOC124904631, LOC124904642, LOC124904669, LOC124904695, LOC124904701, LOC124904721, LOC124904767, LOC124904795, LOC124904880, LOC124904890, LOC124904917, LOC124904975, LOC124904983, LOC124905013, LOC124905040, LOC124905092, LOC124905119, LOC124905134, LOC124905166,
LOC124905170, LOC124905176, LOC124905258, LOC124905349, LOC124905716, LOC124906002, LOC124906209, LOC124906348, LOC124906380, LOC124906551, LOC124906712, LOC124906892, LOC124907725, LOC124907890, LOC124908064, LOC124909376, LOC124909496, LOC127814295, LOC158434, LOC283038, LOC284788, LOC284798, LOC285804, LOC317727, LOC347097,
LOC388282, LOC389199, LOC390332, LOC400622, LOC400627, LOC401703, LOC441239, LOC613206, LOC642361, LOC643381, LOC644909, LOC645967, LOC646012, LOC646548, LOC729532, LOC729732, LOC730098, LOC730668, LOC780529, LOC93429, LOH12CR2, LONP1, LONP2, LONRF1, LONRF2P1,
LONRF3, LOX, LOXL1, LOXL1-AS1, LOXL2, LOXL2-AS1, LOXL3, LOXL4, LPAR1, LPAR2, LPAR3, LPAR4, LPAR5, LPCAT1, LPCAT2, LPCAT3, LPCAT4, LPGAT1, LPGAT1-AS1, LPIN1, LPIN2, LPIN3, LPP, LPP-AS2, LRAT,
LRATD1, LRATD2, LRBA, LRCH1, LRCH3, LRCH4, LRFN2, LRFN3, LRFN4, LRFN5, LRG1, LRGUK, LRIF1, LRIG1, LRIG2, LRIG2-DT, LRIG3, LRIG3-DT, LRMDA, LRP1, LRP10, LRP11, LRP11-AS1, LRP12, LRP1B
